# epithelial cell proliferation

Organism: Canis lupus familiaris
Source: Gene Ontology annotations
Aspect: biological process
Evidence codes: IBA biological aspect of ancestor; IEA electronic annotation

The multiplication or reproduction of epithelial cells, resulting in the expansion of a cell population. Epithelial cells make up the epithelium, the covering of internal and external surfaces of the body, including the lining of vessels and other small cavities. It consists of cells joined by small amounts of cementing substances.

Genes annotated directly (5):
- YAP1 (Yes1 associated transcriptional regulator): involved in, IEA
- FGF10 (fibroblast growth factor 10): involved in, IEA
- CLDN18 (claudin 18): involved in, IEA
- A0A8I3MUN0: involved in, IBA
- RETNLB (resistin like beta): involved in, IBA

Further genes annotated to more specific terms (31):
- BGLAP (bone gamma-carboxyglutamate protein)
- BMP4 (bone morphogenetic protein 4)
- BMPER (BMP binding endothelial regulator)
- BMPR2 (bone morphogenetic protein receptor type 2)
- CD34 (CD34 molecule)
- CDH13 (cadherin 13)
- CEBPB (CCAAT enhancer binding protein beta)
- CFAP100 (cilia and flagella associated protein 100)
- DLG1 (discs large MAGUK scaffold protein 1)
- EPHA2 (EPH receptor A2)
- EREG (epiregulin)
- ERN1 (endoplasmic reticulum to nucleus signaling 1)
- FAP (fibroblast activation protein alpha)
- FERMT1 (FERM domain containing kindlin 1)
- FGL1 (fibrinogen like 1)
- ID2 (inhibitor of DNA binding 2)
- IL6 (interleukin 6)
- ITGB1BP1 (integrin subunit beta 1 binding protein 1)
- NFKBIZ (NFKB inhibitor zeta)
- NRARP (NOTCH regulated ankyrin repeat protein)
- OR51E2 (olfactory receptor family 51 subfamily E member 2)
- PROK1 (prokineticin 1)
- PROK2 (prokineticin 2)
- SDR16C5 (short chain dehydrogenase/reductase family 16C member 5)
- SOX9 (SRY-box transcription factor 9)
- TBX2 (T-box transcription factor 2)
- TEK (TEK receptor tyrosine kinase)
- THAP1 (THAP domain containing 1)
- THAP10 (THAP domain containing 10)
- WNT16 (Wnt family member 16)
- WNT5A (Wnt family member 5A)

Identifier: GO:0050673
Parent terms: is a cell population proliferation
Child terms with annotated genes: endothelial cell proliferation (13); mammary gland epithelial cell proliferation (2); keratinocyte proliferation (7); type B pancreatic cell proliferation (1); urothelial cell proliferation (1); epithelial cell proliferation involved in prostate gland development (1); hepatocyte proliferation (3); melanocyte proliferation (4)
